transcription factor TFIIA complex
Drosophila melanogaster, Gene Ontology annotations

A component of the transcription machinery of RNA Polymerase II. In humans, TFIIA is a heterotrimer composed of an alpha (P35), beta (P19) and gamma subunits (P12).

Identifier: GO:0005672
Parent terms: is a RNA polymerase II transcription regulator complex; part of RNA polymerase II, holoenzyme
Aspect: cellular component
Evidence codes: IBA biological aspect of ancestor; IDA direct assay; IEA electronic annotation; IPI physical interaction; ISS sequence or structural similarity

Genes annotated directly (4):
- TfIIA-L (Transcription factor IIA L): part of, IDA PMID:7958898; IPI PMID:7958898; IDA PMID:8224849; IEA; 2 more
- moon (moonshiner): part of, IPI with TfIIA-S PMID:28847004
- TfIIA-S (Transcription-factor-IIA-S): part of, IPI with moon PMID:28847004; IDA PMID:7958898; IPI PMID:7958898; IEA; 2 more
- TfIIA-S-2 (TfIIA-S-2): part of, IEA; IBA; ISS PMID:10908585
